degenerative disc disease
Saccharomyces cerevisiae S288C, Alliance of Genome Resources disease annotations

A bone deterioration disease that has material basis in gradual dehydration and tears located in intervertebral disc.

Identifier: DOID:90
Synonyms: degenerative intervertebral disc; degenerative intervertebral disk; Disc Degeneration; Disc Degradation; Disk Degeneration; Disk Degradation
Parent terms: is a bone deterioration disease
Evidence codes: IEA electronic annotation

Associated genes (6):
- ATG7 (Atg7p): implicated via orthology, IEA based on Atg7 (Rno)
- ATG8 (ubiquitin-like protein ATG8): marker via orthology, IEA based on Map1lc3a (Rno)
- MRK1 (putative serine/threonine protein kinase MRK1): marker via orthology, IEA based on GSK3B (Hsa)
- RIM11 (serine/threonine protein kinase RIM11): marker via orthology, IEA based on GSK3B (Hsa)
- VPS30 (beclin 1): marker via orthology, IEA based on Becn1 (Rno)
- YLR001C (uncharacterized protein): marker via orthology, IEA based on POSTN (Hsa), Postn (Rno)
